steroid inherited metabolic disorder
Xenopus laevis, Alliance of Genome Resources disease annotations

A lipid metabolism disorder that involves defects in steroid metabolism.

Identifier: DOID:1701
Synonyms: congenital errors of steroid metabolism; inborn errors of steroid metabolism; Steroid Metabolic Diseases, Inborn; steroid metabolism, inborn errors
Parent terms: is a lipid metabolism disorder
Child terms with annotated genes: congenital bile acid synthesis defect (8); congenital adrenal hyperplasia (10); glucocorticoid deficiency 1 (1); cytochrome P450 oxidoreductase deficiency (2); Antley-Bixler syndrome (4); cortisone reductase deficiency (4); 17-beta hydroxysteroid dehydrogenase 3 deficiency (2); Smith-Lemli-Opitz syndrome (2); X-linked ichthyosis (1); apparent mineralocorticoid excess syndrome (1); Familial Hypercholanemia (3)
Evidence codes: IEA electronic annotation

Associated genes (2):
- sc5d.S (sterol-C5-desaturase S homeolog): implicated via orthology, IEA based on SC5D (Hsa)
- sc5d.L (sterol-C5-desaturase L homeolog): implicated via orthology, IEA based on SC5D (Hsa)

Further genes annotated to more specific terms (34):
abcd3.S, acox2.L, akr1d1.L, akr1d1.S, amacr.L, baat.S, cyp11a1.S, cyp17a1.L, cyp21a2.L, cyp7b1.L, dhcr7.L, dhcr7.S, fgfr2.L, fgfr2.S, h6pd.L, h6pd.S, hsd11b1.L, hsd11b1.S, hsd11b2.L, hsd17b3.L, hsd17b4.L, hsd3b7.L, hsd3b7.S, igfals.L, mc2r.L,
pole.L, por.L, por.S, ren.S, star.L, star.S, sts.S, tjp2.L, tjp2.S
